Disease: Muscular atrophy, spinal, infantile chronic form
Species: Homo sapiens
Database: DisGeNET, curated associations
UMLS: C2931358
Class: Disease or Syndrome

Associated genes (4):
- DYNC1H1 (dynein cytoplasmic 1 heavy chain 1): score 0.30; CTD; 0 papers
- NAIP (NLR family apoptosis inhibitory protein): score 0.30; ORPHANET; 1 papers
- SMN1 (survival of motor neuron 1, telomeric): score 0.30; CTD; 1 papers
- SMN2 (survival of motor neuron 2, centromeric): score 0.30; CTD; 0 papers
